# crc (cryptocephal)

Organism: Drosophila melanogaster
Source: TFLink, small- and large-scale evidence

Targets (18):
- D19B (D19B)
- Kap-alpha3 (karyopherin alpha3)
- Ugalt (UDP-galactose transporter)
- eIF2Bbeta (eukaryotic translation initiation factor 2B subunit beta)
- ph-p (polyhomeotic proximal)
- Lk6 (Lk6 kinase)
- Nup37 (Nucleoporin 37kD)
- CG43293 (uncharacterized protein)
- Tcs5 (Threonyl-carbamoyl synthesis 5)
- CG1792 (uncharacterized protein)
- CHMP2B (Charged multivesicular body protein 2b)
- Son (Son RNA binding protein)
- jp (junctophilin)
- HmgZ (HMG protein Z)
- RpS27 (Ribosomal protein S27)
- tank (tank)
- CG12194 (uncharacterized protein)
- CBP (sarcoplasmic calcium-binding protein)
